# Intraflagellar Transport: BBSome Interaction

Organism: Homo sapiens
Source: Enrichr library Elsevier Pathway Collection
Set type: genes taking part in a curated pathway
Resource: http://www.transgene.ru/disease-pathways/

Genes (30):
- ARL6 (ARF like GTPase 6)
- ARRB1 (arrestin beta 1)
- ARRB2 (arrestin beta 2)
- ASAP1 (ArfGAP with SH3 domain, ankyrin repeat and PH domain 1)
- BBIP1 (BBSome interacting protein 1)
- BBS1 (Bardet-Biedl syndrome 1)
- BBS2 (Bardet-Biedl syndrome 2)
- BBS4 (Bardet-Biedl syndrome 4)
- BBS5 (Bardet-Biedl syndrome 5)
- BBS7 (Bardet-Biedl syndrome 7)
- BBS9 (Bardet-Biedl syndrome 9)
- CEP290 (centrosomal protein 290)
- DCTN1 (dynactin subunit 1)
- DHH (desert hedgehog signaling molecule)
- HDAC6 (histone deacetylase 6)
- IHH (Indian hedgehog signaling molecule)
- LEPR (leptin receptor)
- MAPT (microtubule associated protein tau)
- PCM1 (pericentriolar material 1)
- PTCH1 (patched 1)
- RAB11A (RAB11A, member RAS oncogene family)
- RAB11FIP3 (RAB11 family interacting protein 3)
- RAB3IP (RAB3A interacting protein)
- RAB8A (RAB8A, member RAS oncogene family)
- SHH (sonic hedgehog signaling molecule)
- SHMT2 (serine hydroxymethyltransferase 2)
- SMO (smoothened, frizzled class receptor)
- TTC8 (tetratricopeptide repeat domain 8)
- TUBA1A (tubulin alpha 1a)
- TUBB (tubulin beta class I)
